Compounds and their targets, Probes & Drugs
Organism: Homo sapiens
Each line gives the genes, then the name.

FGFR4 (covalent; biochemical pActivity 7.41) -> PD224844
FGFR4 (covalent; biochemical pActivity 7.41) -> PD235228
FGFR4 (covalent; biochemical pActivity 7.41); FGFR1 (covalent; biochemical pActivity 8.54) -> PD168831
FGFR4 (covalent; biochemical pActivity 7.44) -> PD225163
FGFR4 (covalent; biochemical pActivity 7.46) -> PD225162
FGFR4 (covalent; biochemical pActivity 7.46) -> PD235206
FGFR4 (covalent; biochemical pActivity 7.46; cellular pActivity 7.46) -> PD168913
FGFR4 (covalent; biochemical pActivity 7.48); FGFR1 (covalent; biochemical pActivity 8.59) -> PD168834
FGFR4 (covalent; biochemical pActivity 7.48; cellular pActivity 7.48) -> PD168886
FGFR4 (covalent; biochemical pActivity 7.48; cellular pActivity 7.48) -> PD168891
FGFR4 (covalent; biochemical pActivity 7.48; cellular pActivity 7.48) -> PD234651
FGFR4 (covalent; biochemical pActivity 7.48; cellular pActivity 7.48) -> PD234813
FGFR4 (covalent; biochemical pActivity 7.52) -> PD225175
FGFR4 (covalent; biochemical pActivity 7.52; cellular pActivity 7.52) -> PD234667
FGFR4 (covalent; biochemical pActivity 7.55) -> PD235226
FGFR4 (covalent; biochemical pActivity 7.55; cellular pActivity 7.55) -> PD168899
FGFR4 (covalent; biochemical pActivity 7.57) -> PD235230
FGFR4 (covalent; biochemical pActivity 7.57) -> PD235233
FGFR4 (covalent; biochemical pActivity 7.57) -> PD235235
FGFR4 (covalent; biochemical pActivity 7.57); FGFR1 (biochemical pActivity 5.32) -> PD137249
FGFR4 (covalent; biochemical pActivity 7.59); FGFR1 (covalent; biochemical pActivity 8.6) -> PD168814
FGFR4 (covalent; biochemical pActivity 7.59; cellular pActivity 7.58) -> PD234657
FGFR4 (covalent; biochemical pActivity 7.6) -> PD224845
FGFR4 (covalent; biochemical pActivity 7.64; cellular pActivity 7.64) -> PD168895
FGFR4 (covalent; biochemical pActivity 7.68) -> PD235210
FGFR4 (covalent; biochemical pActivity 7.68; cellular pActivity 7.68) -> PD234637
FGFR4 (covalent; biochemical pActivity 7.72) -> PD235211
FGFR4 (covalent; biochemical pActivity 7.72; cellular pActivity 7.72) -> PD234635
FGFR4 (covalent; biochemical pActivity 7.74) -> PD235225
FGFR4 (covalent; biochemical pActivity 7.74) -> PD235229
FGFR4 (covalent; biochemical pActivity 7.74) -> PD235237
FGFR4 (covalent; biochemical pActivity 7.74; cellular pActivity 7.74) -> PD168877
FGFR4 (covalent; biochemical pActivity 7.74; cellular pActivity 7.75) -> PD168921
FGFR4 (covalent; biochemical pActivity 7.74; cellular pActivity 7.75) -> PD234661
FGFR4 (covalent; biochemical pActivity 7.75) -> PD225158
FGFR4 (covalent; biochemical pActivity 7.79) -> PD224843
FGFR4 (covalent; biochemical pActivity 7.7; cellular pActivity 7.7) -> PD168896
FGFR4 (covalent; biochemical pActivity 7.7; cellular pActivity 7.7) -> PD168902
FGFR4 (covalent; biochemical pActivity 7.81) -> PD225155
FGFR4 (covalent; biochemical pActivity 7.82) -> PD235212
